MAX (MYC associated transcriptional regulator X)
Homo sapiens, ChEA3 tissue library, circulatory

Content: genes co-expressed with the factor in samples of this tissue

Co-expressed genes (300):
HOMEZ, PNPO, DCAKD, PRRT2, TAPBP, ZDHHC8BP, PEDS1, CFAP157, RPS3AP46, C19orf67, TTLL2, EIF5AL1, FKBP1C, FAM124A, ADH6, RP1-190J20.2, OR7E162P, TBXA2R, RPS13P2, PPM1N, ANKRD36BP1, IQCK, BICDL2, LYSMD1, CNOT9,
RP11-354K4.1, NCR1, NUTF2, WDR36, ABC13-47656900H15.1, RP11-365F18.3, AC006509.7, PDGFA, LRTM1, SLC60A2P1, ARID3A, AC083899.1, HNF4A, ASB8, CTD-2369P2.10, ARPC4, APOOL, DMWD, NKX3-1, UBTFL9, EEF1A1P31, SLC25A48, GOLPH3L, ETV6, GDF11,
RP11-324H7.1, GCM1, PCDHA5, HMGN2P17, BCL10, GJD2, SLITRK2, HOXA3, ARF6, GRIN2A, SIX3, WNT3, TCAM1P, TBX6, TTC39C, NOG, CCNI2, UBXN6, RP11-113I24.1, CEP41, RP5-928E24.4, ZNF99, ZC3HAV1, PDZD7, FAM110D,
FKBP9P1, AC073055.2, POTEI, AMER3, FANCF, MIXL1, MYO3B, GABBR2, COA6, Z97634.3, SLC35F1, ZNF2, DCD, GBP1P1, MTND4P30, FAR2P1, RP13-93L13.2, NUDT19, ITPRIPL1, CELF5, SULT1A1, RPL23AP87, ZNF688, BTN3A2, HNRNPA0,
CRB1, LYPD4, RP11-154D6.2, OR9Q1, HTATSF1P1, RP1-296G17.3, RP11-492D6.3, RAPGEF4, CTC-359D24.3, KB-1980E6.2, ARHGEF26, SWSAP1, LIN52, AC013474.4, UNGP1, GRM3, NEK8, SCUBE1, TDRD12, RP11-629F19.1, METTL2A, SLC4A1, TMEM69, AFMID, RAD52,
MIX23, RP11-451G4.2, TOX4, ZNF285, GAL3ST4, FZD5, CIROZ, DLX6, ASIC2, ARX, FOXD2, IFNL3P1, GSTZ1, USP27X, EIF5AP2, RP11-24B13.2, ZNF280B, CNEP1R1, NHSL1, SLC7A9, DDX52, LRRC4C, GGT6, TTC22, CNOT7,
PLD5, AC009065.1, STK31, PLAG1, PNPLA1, PGBD5, AC004386.4, UPK3BL1, PCNX2, DNAJA2, CNDP1, GPX1P2, MARCHF6, DEDD, CCT6B, BAP1, AC091493.1, CACNA1E, IQCN, TBR1, AC013470.8, UBTFL11, CEACAM22P, ACTMAP, OR51E2,
KAT7, ADD2, HERPUD2, LLNLF-187D8.1, PPIL6, TMEM200C, OSTCP1, KCNG4, KLHDC7A, FSCN1P1, LYPD5, RND1, CIAO3, NMD3, ABC7-42418200C9.1, RNF122, RP11-255B23.1, NUTF2P2, RP11-401N16.2, TOMM22, GDNF, SETP4, C2orf68, ARL6IP1P1, RP11-358L22.2,
CDC42P4, SETP16, RASSF3, SLC25A51P3, RPL7P20, RP11-40G16.1, JUND, FAM76A, CTD-2325K12.1, SCGB2A2, CTD-2060C23.1, PAK5, CEPT1, GPR157, PER2, ELAVL3, CBX1P1, SUMO1P2, MARCKSL1P2, BUB1B-PAK6, CTD-2369P2.12, PCDHB1, ZNF726, USP12PX, CTD-2192J16.17,
RP11-613F7.1, BMS1P9, RPSAP26, MOCS3, CDC42P3, SYT12, MTND6P3, ZNF317, CRB2, RPL21P121, VAX1, THAP10, KLHL35, CTD-2515H24.1, SPX, AC002429.5, CTC-512J14.7, RP11-8J23.1, SLC17A8, MTHFD2P1, KHDRBS2, SENP7, RAB8A, DNMT3A, PLEKHS1,
NPM1P11, AARS1P1, ABC12-47043100G14.2, ABHD17AP7, AC003958.6, AC004062.2, AC004866.1, AC005040.3, AC005042.1, AC005176.1, AC005176.3, AC005178.1, AC005626.3, AC005741.2, AC005777.3, AC005794.1, AC006070.12, AC006133.7, AC006328.1, AC006328.9, AC006335.10, AC006390.4, AC006499.9, AC007115.3, AC007322.1,
AC007322.3, AC007322.5, AC007742.3, AC007967.2, AC007967.4, AC008622.1, AC008641.1, AC008984.7, AC009161.1, LINC03052, AC009237.6, AC009477.7, AC009480.4, AC009491.1, AC009892.2, AC009947.5, AC009969.1, AC010086.5, AC010141.1, AC010141.6, AC010141.8, AC010154.2, AC010518.2, AC010518.3, AC011233.2
